Kinase: CLK2 (CDC like kinase 2)
Organism: Homo sapiens
Source: KEA3, prePPI library
Content: binding partners predicted by PrePPI

Interacting proteins (402):
YWHAB, PSMD4, ZRSR2, SRPK1, ANKRD16, ERN2, LTK, USP47, ERBB2, PKM, YES1, AKT1, MAP3K8, RIOK1, SFN, BCORL1, BMPR1B, ZNF30, NEK10, CDC42BPG, MAPK12, INVS, DZANK1, TEC, RBM7,
PKMYT1, PNN, CAMK1, IKBKB, FYN, PAK2, AURKC, CSK, RPS6KA4, TCP1, RPS6KB2, SIK1, MINK1, GMCL1, HNRNPM, TRA2B, CSNK2A3, EP300, CAMKK2, IRAK1, JAK3, PRPF38A, SRRM1, BARD1, KLHL2,
HCK, HNRNPF, PTPN1, SHC1, HSPA4, CDK18, CDK8, LUC7L, DDX5, PRKCQ, CCND3, PAK3, ZNF263, CDKN2A, MAP3K4, TRIM27, ITK, ZNF398, PKN2, CHUK, CDK5, JAK1, PLK2, RIPK1, TRIB3,
PPP1R12B, KIDINS220, PLA2G6, MRPL4, MAP2K1, TNK2, DNAJA4, PLS3, CDK14, ASB8, PRP4K, STK24, MTOR, TTBK1, LUZP4, CSNK1A1, MAP3K1, EHMT1, LYN, MAP3K5, PABPC1, AKT3, PPP1R12A, CAMK2G, SDCBP,
MAPK11, PAK4, EZR, DGKZ, DNAJA2, STK38L, PRKACA, ANKRD37, ANKRD65, ANKS6, CDK4, TLK1, CLK4, PRKCE, MAP4K3, MAP3K7, HUWE1, PPP1R12C, STK11, RAD23B, CSNK2A2, SYMPK, TESK2, EGFR, MAPK4,
STK3, MAPK13, GABPB2, ZCCHC8, CDK5R1, GSK3A, MAPK3, ANKRD17, ANKRD36B, FIP1L1, NFKBIZ, PRKCI, NEK8, LCK, STAT1, EED, PRKACG, MAP3K11, CCNB1, RNPS1, MAP3K20, CCND2, MAP3K3, CDC42BPB, RPS6KA1,
FANCM, NUAK1, ATR, MAPKAPK5, MAP4K5, BMPR2, CCNE1, MAPKAPK2, THRAP3, SKP1, SUMO2, CPSF4, CPSF7, PPP1R27, HNRNPA2B1, MAP3K2, OXSR1, RBBP6, PRKD2, SRPK2, SUMO1, MAPK8, MAK, PTK2B, YTHDC1,
CPSF2, UBE2I, DSTYK, RAF1, VCP, PPP2R2A, ANKMY2, TNPO3, GRK6, CDK19, FEM1A, CAMK2A, SRC, SRSF11, MARK2, ATP5F1A, NLK, CDK16, ABL2, TRRAP, STK36, ILK, LNX1, UBL5, GPANK1,
SETDB1, ATM, CSNK1E, RBM39, ANKRD50, CLK3, MAST2, CCND1, ATP5F1B, FGFR4, DAPK1, YWHAE, BUD13, CCNT1, PRKAR2B, STK25, CDK11B, AURKB, ECE1, CDK20, CDK13, PPHLN1, CABLES2, PPP1CB, TBCK,
DHX15, TTBK2, WDR33, SGK3, FAAP24, PKN3, RYK, LUC7L2, MAP2K3, DAPK3, PDPK1, RPS6KA2, PRKAA1, MAPK1, NUDT12, DNAJA1, ROR1, MAP3K21, NFKB2, RSRP1, TGFBR1, PRKD1, SON, HACE1, PPP1R16A,
PRKCD, BTK, CLK1, RPS6KA5, ZNF394, U2AF1, ANKZF1, PKP2, MARK3, TRA2A, CCNG1, SRPK3, ATRIP, XPO5, LATS1, HDAC1, PPP4C, DYRK4, HSPH1, APP, MAP2K2, MAP4K1, PPP1CA, SLK, NSFL1C,
MAPK14, SGK2, SMARCA4, TRIM28, CCNA1, STK38, PAK1, CSNK2A1, SRSF1, AKT2, SPTAN1, CPSF1, STK26, TOPBP1, GSK3B, MAST1, STK4, MAST3, RPS6KB1, GRK5, CHEK2, CLK2, MAD2L1, PHKG1, KALRN,
PPP2R2C, DAPK2, CAD, TAOK1, IWS1, SIK3, KSR1, GRB2, LIMK1, ASB6, ABL1, YWHAZ, HSP90AB1, CDK9, YWHAH, MTREX, CABLES1, VRK3, CUL2, CIT, MMS19, ABTB2, STK32C, KAT6A, CHEK1,
MAP2K6, RAD51, CCNL2, CTR9, PLK1, PRKCA, MATK, PKN1, MPHOSPH8, PHKG2, CUL3, SRRM2, RBM10, NEK9, HSPD1, AURKA, STK16, SNIP1, DYRK3, SETD2, PTK7, CDC37, DDR2, ASB7, ANKRD27,
BLK, PRKCH, CSNK1G2, ANKRD52, SNRNP70, AHCY, DYRK1A, ACIN1, NRBP1, PABPC1L, MKNK1, PWP1, NCOR1, BCLAF1, ARAF, PRKCB, ACVR1C, IKBKE, GRK2, CUL1, ANKS3, PIK3R4, MAPK6, TNNI3K, PDCD11,
PSME3, CDK2, TBC1D9B, CSNK1D, PRKCZ, YWHAQ, MADD, CNPPD1, CDK10, JAK2, DYRK1B, ULK3, ANKS1A, HSP90AA1, CDK1, NEK4, MAP3K10, MAP2K7, BMX, MAPK8IP3, BRCA1, CAMK2D, CDK12, YWHAG, ZNF473,
DYRK2, RPS6KC1
